# PMC8787950-13073 2022 1011 MOESM2 ESM.xlsx-Down-Genes Down-Regulated In The High Vs Low Shewanella Count Group

Organism: Homo sapiens
Source: Enrichr library Rummagene signatures
Set type: gene sets mined from supplementary tables of open-access papers
Resource: https://rummagene.com/

Labelled down (81):
- CCR2 (C-C motif chemokine receptor 2)
- ORM2 (orosomucoid 2)
- ELOVL4 (ELOVL fatty acid elongase 4)
- LGALS2 (galectin 2)
- SYK (spleen associated tyrosine kinase)
- CCL19 (C-C motif chemokine ligand 19)
- CD52 (CD52 molecule)
- ATP12A (ATPase H+/K+ transporting non-gastric alpha2 subunit)
- CYBB (cytochrome b-245 beta chain)
- SCGN (secretagogin, EF-hand calcium binding protein)
- PLEK (pleckstrin)
- TRAT1 (T cell receptor associated transmembrane adaptor 1)
- CD48 (CD48 molecule)
- TLR1 (toll like receptor 1)
- OMD (osteomodulin)
- GPR174 (G protein-coupled receptor 174)
- PLCH1 (phospholipase C eta 1)
- CTSS (cathepsin S)
- PMAIP1 (phorbol-12-myristate-13-acetate-induced protein 1)
- TLR8 (toll like receptor 8)
- CCL3 (C-C motif chemokine ligand 3)
- GAPT (GRB2 binding adaptor protein, transmembrane)
- C1QTNF3 (C1q and TNF related 3)
- ADAMDEC1 (ADAM like decysin 1)
- TNFSF8 (TNF superfamily member 8)
- FYB1 (FYN binding protein 1)
- LY75 (lymphocyte antigen 75)
- IKBIP (IKBKB interacting protein)
- TRAF3IP3 (TRAF3 interacting protein 3)
- CXCL11 (C-X-C motif chemokine ligand 11)
- TFEC (transcription factor EC)
- HAS2 (hyaluronan synthase 2)
- CCDC152 (coiled-coil domain containing 152)
- ORM1 (orosomucoid 1)
- GPR34 (G protein-coupled receptor 34)
- RANBP2 (RAN binding protein 2)
- GPAT3 (glycerol-3-phosphate acyltransferase 3)
- EVI2A (ecotropic viral integration site 2A)
- FES (FES proto-oncogene, tyrosine kinase)
- CRTAM (cytotoxic and regulatory T cell molecule)
- SI (sucrase-isomaltase)
- COMMD8 (COMM domain containing 8)
- LY96 (lymphocyte antigen 96)
- FOXJ1 (forkhead box J1)
- TLR6 (toll like receptor 6)
- PYHIN1 (pyrin and HIN domain family member 1)
- CD2 (CD2 molecule)
- SYCP2 (synaptonemal complex protein 2)
- LY75-CD302 (LY75-CD302 readthrough)
- RGS18 (regulator of G protein signaling 18)
- TDRD9 (tudor domain containing 9)
- CLEC12A (C-type lectin domain family 12 member A)
- TDO2 (tryptophan 2,3-dioxygenase)
- TDRD12 (tudor domain containing 12)
- ASPN (asporin)
- LAMA3 (laminin subunit alpha 3)
- EVI2B (ecotropic viral integration site 2B)
- RGS17 (regulator of G protein signaling 17)
- TMEM154 (transmembrane protein 154)
- CD68 (CD68 molecule)
- POU6F2 (POU class 6 homeobox 2)
- FGF23 (fibroblast growth factor 23)
- DTWD2 (DTW motif tRNA-uridine aminocarboxypropyltransferase 2)
- ST8SIA4 (ST8 alpha-N-acetyl-neuraminide alpha-2,8-sialyltransferase 4)
- CCL18 (C-C motif chemokine ligand 18)
- RAB39A (RAB39A, member RAS oncogene family)
- CAMK2N1 (calcium/calmodulin dependent protein kinase II inhibitor 1)
- UBE2D1 (ubiquitin conjugating enzyme E2 D1)
- PTPRC (protein tyrosine phosphatase receptor type C)
- GRIA4 (glutamate ionotropic receptor AMPA type subunit 4)
- FGL2 (fibrinogen like 2)
- SLC3A1 (solute carrier family 3 member 1)
- GNG10 (G protein subunit gamma 10)
- DYNLT3 (dynein light chain Tctex-type 3)
- SPOCK2 (SPARC (osteonectin), cwcv and kazal like domains proteoglycan 2)
- TASL (TLR adaptor interacting with endolysosomal SLC15A4)
- CCL3L3 (C-C motif chemokine ligand 3 like 3)
- CCL3L1 (C-C motif chemokine ligand 3 like 1)
- RORB (RAR related orphan receptor B)
- MNDA (myeloid cell nuclear differentiation antigen)
- CXCL9 (C-X-C motif chemokine ligand 9)

Study: PMC8787950
